Post Stroke Epilepsy
Homo sapiens, Harmonizome dataset DisGeNET Gene-Disease Associations

Link: https://www.disgenet.org/browser/0/1/0/C4049279
Set type: disease
Association: gene-disease associations curated from genetic association studies
Measurement: genetic association by data aggregation from genome-wide association and other genetic association studies

Genes (7):
- ALDH2 (aldehyde dehydrogenase 2 family member)
- IL6 (interleukin 6)
- CD40LG (CD40 ligand)
- TRPM6 (transient receptor potential cation channel subfamily M member 6)
- CD40 (CD40 molecule)
- ELANE (elastase, neutrophil expressed)
- F2R (coagulation factor II thrombin receptor)
